soss complex
Homo sapiens, Harmonizome dataset COMPARTMENTS Text-mining Protein Localization Evidence Scores

A protein complex that functions downstream of the MRN complex to promote DNA repair and the G2/M checkpoint. The SOSS complex associates with single-stranded DNA at DNA lesions and is composed of SOSS-B (SOSS-B1/OBFC2B or SOSS-B2/OBFC2A), SOSS-A/INTS3 and SOSS-C/C9orf80. (Gene Ontology, GO_0070876)

Set type: cellular component
Association: protein-cellular component associations from automated text-mining of biomedical literature
Measurement: association by text-mining

Genes (9):
- INTS3 (integrator complex subunit 3)
- NABP2 (nucleic acid binding protein 2)
- INIP (INTS3 and NABP interacting protein)
- APLP1 (amyloid beta precursor like protein 1)
- EXO1 (exonuclease 1)
- XRCC6 (X-ray repair cross complementing 6)
- IGF1R (insulin like growth factor 1 receptor)
- VDR (vitamin D receptor)
- GLB1 (galactosidase beta 1)
